Organism: Homo sapiens
Source: ChEA3 tissue library, upper GI
Content: genes co-expressed with the factor in samples of this tissue

Co-expressed genes (300):
TENT2, SMG6, ASXL1, GPR143, FAM86GP, HCFC1, CTD-2533K21.1, NUP205, RP11-47G4.1, RP4-728D4.3, RPS7P15, MRPS36P1, LAMTOR5P1, RPL23AP55, ZC3H11A, RP3-522D1.2, LDHAP4, TOPBP1, ZMYM4, NTN5, RP11-114G11.3, CDK14, RP3-403A15.1, ADRB3, ABCF2,
WDR55, UVSSA, EIF1AXP1, GMEB2, EDC4, ACMSD, MED14, NEU3, ARGFX, MTFR2, SETD1B, ST6GALNAC4P1, RP4-669P10.19, SRC, TARS3, FCRLA, CTD-2265D6.2, BAG6, VPS35P1, RPS6KA1, TTC7A, RP11-29H23.5, CTD-2339M3.1, SOX7, RP11-365D23.2,
SERBP1P3, DDX42, TRPC4AP, ZDHHC20P3, RP11-485M7.1, RP11-471J7.1, RP11-1152B5.1, POLN, INPPL1, RP11-681H10.1, ADAR, RAC1P5, PTPDC1, RPL7AP4, RPS26P4, SNRPCP13, RPL17P2, NOP56P2, PRRC2B, SCB-64M4.1, SOHLH2, RPS26P28, TMEM106A, KCNIP3, VN1R74P,
RPL34P26, NUFIP1P1, DNAJC14, DAB2IP, ZNF219, AC005307.3, RP11-101O6.2, GOLGA8J, KDM2A, RPL21P133, PNPO, COL26A1, HERC2, RP11-548K12.2, ANKRD52, TMEM250, CLCN7, KIRREL1, RTEL1, SLC71A1, RP11-701I24.1, LTBR, ATF6, TRIM47, SLC52A2,
QSOX2, FNTA, C6orf120, GOLGA8N, MKRN2OS, EML1, PGS1, TP53TG5, NSD1, GCN1, FKBP9, AC079807.1, HOXA9, RBM26, IMPDH1P10, MICALL2, SEC16A, EXT2, POGLUT2P1, TNRC18, GLYR1, AQP11, VPS39, TNF, MFN2,
CD300LB, EXOC7, TTC23, POMK, NDUFA9P1, OGFR, TYK2, UBR2, ADGRG5, ZNF124, EEF2, RADX, ARFGEF2, FNBP1P1, NXPH4, ST7, GS1-309P15.4, RPL13P2, CDKN1B, UHMK1, SLC7A6, RNASE1, CRYZP1, MICAL3, GP2,
PURB, UHRF2, LBR, TINAGL1, ZZEF1, FBXO3, MOV10, PRDM4, EVC, RCBTB1, RNPEP, CTC-563A5.4, RPS2P5, AC112229.1, ZDHHC17, RP11-383F6.1, URB2, ASIC3, MZF1, LSR, NUP188, ZC3H7B, GANAB, C22orf39, RAI1,
AGRN, ICMT, CENPB, WDFY4, ZNF248, VMO1, NUTM2G, CDH23, HUWE1, STARD7, GTF2H4, TOR4A, FBRS, MTCL2, PCNX3, CEP170B, LIMS2, GNA12, RIN1, GAA, ENTR1, RAB35, ZNRF3, CASS4, INTS1,
ARHGEF11, ELAC2, P2RY14, UBE2O, RAB15, GTF2IP4, RP1-228H13.2, FOLR2, CREG1, PLCG1, PFDN6, HHEX, ACSL3, PPIAL4D, LAMC1, RFWD3, SIN3B, SMARCA5, VCPIP1, IGLV5-52, UHRF1, RAD21, RAB11FIP1P1, MAP4, APP,
UBR4, UBA52P3, CHM, RP11-504G3.4, HSFX1, RPL21P119, SPTBN1, EXOC4, DPH6, GPR75-ASB3, PLEC, BMF, TEKTIP1, SLC39A14, LIMK2, ADCY7, TMEM259, EEF1A1P19, PTBP1, TLE3, TFEC, ZNRF2, SRCAP, DVL3, COX15,
PRRC2A, RGS7BP, CTDSP2, NUDT4B, NUDT4P2, KSR1, INCENP, LTC4S, RP11-5A19.5, MYO9B, SLC46A3, SCN4B, HTT, LRP5, PLCD3, LRP10, SND1, CCR5, NFE2L1, ITGA3, SRSF1, TSSK6, PICALM, SEPTIN9, UGT1A3,
SPRN, PPP4R3A, U2AF2, IL15RA, AC015688.3, SRRM2, PCNA, KIF1C, BAHCC1, MLF2, PCNX1, INF2, VWA1, OTUD6B, DIAPH1, GNA13, MKI67, ANAPC5, NAPRT, PTPN6, PHLPP2, CCAR2, PRSS23, CORO1C, CTD-2021A8.3

Transcription factor: ZNF592 (zinc finger protein 592)
